T follicular helper cell differentiation (GO:0061470)
Mus musculus, miEAA, GO Annotations indirect mature

microRNAs (39):
- mmu-let-7i-5p
- mmu-miR-1192
- mmu-miR-1264-3p
- mmu-miR-128-3p
- mmu-miR-129-5p
- mmu-miR-142a-3p
- mmu-miR-146a-5p
- mmu-miR-17-5p
- mmu-miR-181a-5p
- mmu-miR-181b-5p
- mmu-miR-188-5p
- mmu-miR-1897-5p
- mmu-miR-204-5p
- mmu-miR-211-5p
- mmu-miR-21a-5p
- mmu-miR-223-3p
- mmu-miR-297a-5p
- mmu-miR-297b-5p
- mmu-miR-297c-5p
- mmu-miR-30e-5p
- mmu-miR-3103-3p
- mmu-miR-3108-5p
- mmu-miR-323-3p
- mmu-miR-324-3p
- mmu-miR-335-3p
- mmu-miR-34a-5p
- mmu-miR-34b-5p
- mmu-miR-410-5p
- mmu-miR-421-3p
- mmu-miR-425-5p
- mmu-miR-471-3p
- mmu-miR-488-3p
- mmu-miR-495-3p
- mmu-miR-5101
- mmu-miR-692
- mmu-miR-743a-3p
- mmu-miR-743b-3p
- mmu-miR-7b-5p
- mmu-miR-98-5p
